tryptophan-tRNA ligase activity
Rattus norvegicus, Gene Ontology annotations

Catalysis of the reaction: ATP + L-tryptophan + tRNA(Trp) = AMP + diphosphate + L-tryptophanyl-tRNA(Trp).

Identifier: GO:0004830
Synonyms: tryptophanyl-tRNA synthetase activity
Parent terms: is a aminoacyl-tRNA ligase activity
Aspect: molecular function
Evidence codes: IBA biological aspect of ancestor; IEA electronic annotation; ISO sequence orthology; ISS sequence or structural similarity

Genes annotated directly (2):
- Wars1 (tryptophanyl-tRNA synthetase 1): enables, IEA; ISS; IBA; ISO
- Wars2 (tryptophanyl tRNA synthetase 2 (mitochondrial)): enables, IEA; ISO
